ZHX1 (zinc fingers and homeoboxes 1)
Homo sapiens, ChEA3 tissue library, breast

Content: genes co-expressed with the factor in samples of this tissue

Co-expressed genes (300):
FAM91A1, OTUD6B, DERL1, NBN, ATAD2, CPNE3, C8orf76, TAF2, OSGIN2, MAL2, NTAQ1, RNF139, TMEM65, CAND1, UTP23, RPE, RBM27, TYW2, RMDN1, IDE, TRUB1, WASHC5, TBC1D31, LRRC58, NDUFB9,
ARMC1, LACTB2, MRPL13, ZNF252P, ZBTB6, SNX4, NSMCE2, EIF3H, RPL7, TBK1, SCYL2, XPO4, DSCC1, RAB22A, TOPBP1, ANKIB1, PRELID3B, DCAF13, COPB2, RC3H2, NOL11, NAA50, ZDHHC23, CSTF1, ATPSCKMT,
MIER3, LARP4, ZNF12, DNAJC13, CMTR2, BAG5, ATMIN, ZBTB41, GSPT1, UBR3, PTBP3, NUCKS1, MAPK6, PPP4R2, G2E3, LMBRD2, ZNF572, DHX9, PRKCI, FANCM, TATDN1, LRPPRC, STYX, TRMT10A, ZNF148,
ATP6V1A, RRN3, MTFR1, SET, RBAK, G3BP1, ARFGEF2, CARNMT1, PPP6R3, SOCS4, PAPOLA, UBE4A, ZDHHC20, ZNF845, ZBTB33, PHTF2, AP1AR, PEX2, CLOCK, FAM199X, SELENOI, DCUN1D1, HLTF, ASCC3, AZIN1,
RNGTT, GMPS, NRAS, AQR, ZMYND11, SIKE1, GNPNAT1, SCAMP1, PUS7, VTA1, TDRD1, SEC23B, UBA2, PPAT, RNF114, DPY19L4, STAG1, AGGF1, TASP1, ANKRD18EP, KLHL11, SQLE, DARS2, AP1G1, EFR3A,
HOMER1, ATP5PB, RAD23B, PDIK1L, OPA1, HECTD1, MRPL19, DBF4, GOLGA5, CARMIL1, TBC1D30, RAD21, ACAP2, NCBP1, HSPA9, RRM2B, DNA2, MTREX, ARPP19, ARL5A, LTN1, PANK3, FASTKD2, ERI2, ZFP1,
ASB7, PMS2, SKA2, PIK3R4, CRNKL1, CDC73, ATR, TDG, OXR1, PARG, GFM1, FIGNL1, C3orf38, XPO1, CSNK1A1, STX6, TRMT1L, FYTTD1, ATP6V1C1, ZNF146, SLC25A13, MAP3K7, RNF6, GTF3C4, RBM12,
LYPLA1, EIF3E, PDS5A, TMEM184C, WDR43, CAMSAP2, CSDE1, GSKIP, GEMIN5, SLC39A9, CYRIB, GPD2, OSBPL11, MTDH, PALB2, CCNT1, ARL5B, TWF1, POLR3B, CDS1, CBX2, MFN1, STARD7, MFAP3, AP4E1,
NFYB, RFC3, RINT1, ALG10, PDS5B, AP5M1, MATR3, BCLAF1, TM9SF2, SMIM15, TADA1, GPSM2, MAP4K3, ADGRG6, ZBTB11, ANKRD46, SNX14, VAPB, TOMM70, POLQ, BZW2, ATF1, SPOPL, STRN, POLR1B,
CHUK, ZNF322, DPM1, ASNSD1, SCAF8, STT3B, GFM2, NEDD1, TOP2B, JPT2, ZNF704, MTMR6, MBLAC2, RAD54B, GDI2, FAM217B, ZBTB2, UMAD1, FKTN, MIOS, LNX2, STX17, JPH1, TMED10, RMP64,
ZHX1-C8orf76, BRI3BP, SLC25A15, SMARCA5, COP1, MIB1, GRPEL2, ERCC6L2, FUBP1, IBTK, ATAD2B, PSMD12, PREPL, KPNA1, POLR3F, VANGL1, CANX, TTF2, LIN54, PPP1R3D, SHLD2, DMXL1, BLTP3B, NMD3, GTF3C3,
FBXW11, HOOK1, SLC25A24, PPP2R5E, IPMK, EMC2, GSK3B, SLC9A2, DDX6, RBM12B, VPS35, KIF21A, UHMK1, RP11-26J3.4, XPOT, CHMP2B, SNX13, SP3, PSMD5, GPHRB, RPS6KB1, ZFP62, ZNF654, SLC38A1, SRSF1
